regulation of kinetochore assembly
Gallus gallus, Gene Ontology annotations

Any process that modulates the rate, frequency, or extent of kinetochore assembly, the aggregation, arrangement and bonding together of a set of components to form the kinetochore, a multisubunit complex that is located at the centromeric region of DNA and provides an attachment point for the spindle microtubules.

Identifier: GO:0090234
Parent terms: is a regulation of chromosome organization; is a regulation of protein-containing complex assembly; is a regulation of organelle assembly
Regulates: regulates kinetochore assembly
Aspect: biological process
Evidence codes: IBA biological aspect of ancestor; IEA electronic annotation

Genes annotated directly (2):
- SENP6 (SUMO1/sentrin specific peptidase 6): involved in, IBA; IEA
- TRAPPC12 (trafficking protein particle complex 12): involved in, IEA
